Phenotype: abnormal Sertoli cell morphology
Species: Mus musculus
Database: Mouse Genome Informatics, Mammalian Phenotype annotations of single-gene genotypes
Description: any structural anomaly of the supporting cells of the seminiferous tubule epithelium that create the blood-testes barrier and enable spermatogenesis
Identifier: MP:0002784
Synonyms: abnormal Sertoli cells
Parent terms: is a abnormal seminiferous tubule epithelium morphology
Child terms with annotated genes: increased Sertoli cell number (6); decreased Sertoli cell number (14); ectopic Sertoli cells (6)

Genes whose perturbation gives this phenotype (58):
- Kcnj6 (potassium inwardly-rectifying channel, subfamily J, member 6): Kcnj6<wv>/Kcnj6<wv> PMID:7760215
- Spag16 (sperm associated antigen 16): Spag16<tm1Jfs>/Spag16<+> PMID:15328412
- Cetn1 (centrin 1): Cetn1<tm1.1Wbae>/Cetn1<tm1.1Wbae> PMID:23641067
- Arsa (arylsulfatase A): Arsa<tm1Gie>/Arsa<tm1Gie> PMID:21965315
- Ncoa2 (nuclear receptor coactivator 2): Ncoa2<tm1.2Ipc>/Ncoa2<tm1.2Ipc> PMID:12138202
- Knstrn (kinetochore-localized astrin/SPAG5 binding): Knstrn<tm1d(KOMP)Wtsi>/Knstrn<tm1d(KOMP)Wtsi> PMID:26667018
- Dmrtc2 (doublesex and mab-3 related transcription factor like family C2): Dmrtc2<tm1.2Zark>/Dmrtc2<tm1.2Zark> PMID:17447844
- Foxa3 (forkhead box A3): Foxa3<tm1Khk>/Foxa3<tm1Khk> PMID:17488644
- Dmrt1 (doublesex and mab-3 related transcription factor 1): Dmrt1<tm1.1Zark>/Dmrt1<tm1.1Zark> PMID:11040213
- Tex14 (testis expressed gene 14 intercellular bridge forming factor): Tex14<tm1Zuk>/Tex14<tm1Zuk> PMID:16549803
- Xkr8 (XK related 8): Xkr8<tm1.2Osa>/Xkr8<tm1.2Osa> PMID:31712393
- Amph (amphiphysin): Amph<tm1Pdc>/Amph<tm1Pdc> PMID:17785912
- Hmgb2 (high mobility group box 2): Hmgb2<tm1Meb>/Hmgb2<tm1Meb> PMID:11262228
- Ift56 (intraflagellar transport 56): Ift56<hop-hpy>/Ift56<hop-hpy> PMID:872193
- Wfdc15a (WAP four-disulfide core domain 15A): Wfdc15a<em1Ohbo>/Wfdc15a<em1Ohbo> PMID:39222051
- Serpina5 (serine (or cysteine) peptidase inhibitor, clade A, member 5): Serpina5<tm1Gei>/Serpina5<tm1Gei> PMID:11120760
- Sox8 (SRY (sex determining region Y)-box 8): Sox8<tm1Mkob>/Sox8<tm1Mkob> PMID:18342849
- Kpna6 (karyopherin subunit alpha 6): Kpna6<Gt(AJ0609)Wtsi>/Kpna6<Gt(AJ0609)Wtsi> PMID:34473250; Kpna6<tm1Bdr>/Kpna6<tm1Bdr> PMID:34473250
- Abhd5 (abhydrolase domain containing 5): Abhd5<tm1a(KOMP)Wtsi>/Abhd5<tm1a(KOMP)Wtsi> PMID:24652767
- Map7 (microtubule-associated protein 7): Map7<Gt(ROSABetageo)1Sor>/Map7<Gt(ROSABetageo)1Sor> PMID:10837026
- Npepps (aminopeptidase puromycin sensitive): Npepps<goku>/Npepps<goku> PMID:11376114
- Abca1 (ATP-binding cassette, sub-family A member 1): Abca1<tm1Wpfl>/Abca1<tm1Wpfl> PMID:10980140; Abca1<tm1Jdm>/Abca1<tm1Jdm> PMID:15026428; Abca1<tm1Wpfl>/Abca1<tm1Wpfl> PMID:14993927
- Cdk4 (cyclin dependent kinase 4): Cdk4<tm1Bbd>/Cdk4<tm1Bbd> PMID:10319860
- Kit (Kit proto-oncogene receptor tyrosine kinase): Kit<W>/Kit<W-v> PMID:24825397
- Agpat3 (1-acylglycerol-3-phosphate O-acyltransferase 3): Agpat3<tm1a(EUCOMM)Wtsi>/Agpat3<tm1a(EUCOMM)Wtsi> PMID:28578315
- Nr1h2 (nuclear receptor subfamily 1, group H, member 2): Nr1h2<tm1.1Gstr>/Nr1h2<tm1.1Gstr> PMID:14993927; Nr1h2<tm1Djm>/Nr1h2<tm1Djm> PMID:17341595
- Rad23b (RAD23 homolog B, nucleotide excision repair protein): Rad23b<tm1Gvh>/Rad23b<tm1Gvh> PMID:11809813
- Gata4 (GATA binding protein 4): Gata4<tm1Sho>/Gata4<tm1Sho> PMID:12223418
- Katnal1 (katanin p60 subunit A-like 1): Katnal1<1H>/Katnal1<1H> PMID:22654668
- Orai1 (ORAI calcium release-activated calcium modulator 1): Orai1<Gt(XL922)Byg>/Orai1<Gt(XL922)Byg> PMID:26969191
- Fads2 (fatty acid desaturase 2): Fads2<tm1Wst>/Fads2<tm1Wst> PMID:19172737
- Dhh (desert hedgehog): Dhh<tm1Amc>/Dhh<tm1Amc> PMID:8805249; Dhh<tm1Amc>/Dhh<tm1Amc> PMID:11090455
- Rxrb (retinoid X receptor beta): Rxrb<tm1Mma>/Rxrb<tm1Mma> PMID:14993927
- Fndc3a (fibronectin type III domain containing 3A): Fndc3a<sys>/Fndc3a<sys> PMID:1759682
- Hoxa10 (homeobox A10): Hoxa10<tm1Ipc>/Hoxa10<tm1Ipc> PMID:7667266
- Fancl (Fanconi anemia, complementation group L): Fancl<gcd>/Fancl<tm1Ceb> PMID:12417526
- Inpp5b (inositol polyphosphate-5-phosphatase B): Inpp5b<tm1Nbm>/Inpp5b<tm1Nbm> PMID:11967219
- Dnaja1 (DnaJ heat shock protein family (Hsp40) member A1): Dnaja1<tm1Kate>/Dnaja1<tm1Kate> PMID:15660130
- Clcn2 (chloride channel, voltage-sensitive 2): Clcn2<tm1Tjj>/Clcn2<tm1Tjj> PMID:11250895; Clcn2<tm1Mlv>/Clcn2<tm1Mlv> PMID:11976342
- Adra1b (adrenergic receptor, alpha 1b): Adra1b<tm1Cta>/Adra1b<tm1Cta> PMID:17951539
- Cnot7 (CCR4-NOT transcription complex, subunit 7): Cnot7<tm1Tno>/Cnot7<tm1Tno> PMID:15107851
- Plekha5 (pleckstrin homology domain containing A5): Plekha5<Tg(AMH-cre)1Flor>/Plekha5<Tg(AMH-cre)1Flor> PMID:22829911
- Mad2l2 (MAD2 mitotic arrest deficient-like 2): Mad2l2<tm1.1Mpz>/Mad2l2<tm1.1Mpz> PMID:24009519
- Zpbp (zona pellucida binding protein): Zpbp<tm1Zuk>/Zpbp<tm1Zuk> PMID:17664285
- Hmga1 (high mobility group AT-hook 1): Hmga1<tm1Cha>/Hmga1<+> PMID:12874803
- Hsd17b3 (hydroxysteroid (17-beta) dehydrogenase 3): Hsd17b3<tm1.2Mpo>/Hsd17b3<tm1.2Mpo> PMID:32190925
- Adgrg1 (adhesion G protein-coupled receptor G1): Adgrg1<tm1Lex>/Adgrg1<+> PMID:20981830
- Ythdf2 (YTH N6-methyladenosine RNA binding protein 2): Ythdf2<em2Jhha>/Ythdf2<em2Jhha> PMID:32943573
- Stk35 (serine/threonine kinase 35): Stk35<tm1Kll>/Stk35<tm1Kll> PMID:29970477
- Klhl10 (kelch-like 10): Klhl10<tm1Zuk>/Klhl10<+> PMID:15136734
- Gba2 (glucosidase beta 2): Gba2<tm1Rus>/Gba2<tm1Rus> PMID:17080196
- Amhr2 (anti-Mullerian hormone type 2 receptor): Amhr2<tm1Bhr>/Amhr2<tm1Bhr> PMID:8895659
- Ar (androgen receptor): Ar<tm4(AR)Dmr>/Y PMID:16400023
- Sox3 (SRY (sex determining region Y)-box 3): Sox3<tm1.1Lja>/Y PMID:14585968
- Ddr2 (discoidin domain receptor family, member 2): Ddr2<slie>/Ddr2<slie> PMID:18483174
- Aspm (abnormal spindle microtubule assembly): Aspm<tm1.2Kxi>/Aspm<tm1.2Kxi> PMID:24220505
- Elmo1 (engulfment and cell motility 1): Elmo1<tm1.2Ravi>/Elmo1<tm1.2Ravi> PMID:20844538
- Mybl1 (Myb proto-oncogene like 1): Mybl1<tm1Epr>/Mybl1<tm1Epr> PMID:9109487

Further genes annotated to more specific terms (19):
Mex3b, Acvr2a, Bsg, Alk, Fshb, Brip1, Six5, Fshr, Kctd13, Slc4a2, Ggnbp2, Bcl2l2, Nr0b1, Wfs1, Safb2, Fancb, Galnt3, H3f4, Tsc22d3
